# negative regulation of blood vessel endothelial cell migration (GO:0043537)

Organism: Rattus norvegicus
Source: miEAA, GO Annotations mature

microRNAs (2):
rno-miR-193a-5p rno-miR-29b-3p
